Organism: Homo sapiens
Source: Probes & Drugs

Targets (6):
- GABRA1 (gamma-aminobutyric acid type A receptor subunit alpha1): biochemical pActivity 9.22; cellular pActivity 9.14
- GABRA5 (gamma-aminobutyric acid type A receptor subunit alpha5): biochemical pActivity 9.05; cellular pActivity 8.96
- GABRA2 (gamma-aminobutyric acid type A receptor subunit alpha2): biochemical pActivity 8.7
- GABRB3 (gamma-aminobutyric acid type A receptor subunit beta3): biochemical pActivity 9.05; cellular pActivity 8.96
- GABRG2 (gamma-aminobutyric acid type A receptor subunit gamma2): biochemical pActivity 9.05; cellular pActivity 8.96
- GABRA3 (gamma-aminobutyric acid type A receptor subunit alpha3): biochemical pActivity 8.74

Compound: TPA-023B
